Organism: Homo sapiens
Source: Probes & Drugs

Targets (27):
- AURKB-A: biochemical pActivity 7.35
- HSP90B1 (heat shock protein 90 beta family member 1): inhibitor; biochemical pActivity 5.96
- MAP2K5 (mitogen-activated protein kinase kinase 5): inhibitor; biochemical pActivity 6.62
- KDR (kinase insert domain receptor): biochemical pActivity 6.4
- LTK (leukocyte receptor tyrosine kinase): biochemical pActivity 6.4
- SRC (SRC proto-oncogene, non-receptor tyrosine kinase): biochemical pActivity 6.06
- AURKA (aurora kinase A): inhibitor; biochemical pActivity 7.0
- MET (MET proto-oncogene, receptor tyrosine kinase): biochemical pActivity 5.6
- ALDH1A1 (aldehyde dehydrogenase 1 family member A1): biochemical pActivity 4.65
- TTK (TTK protein kinase): cellular pActivity 5.64
- RORC (RAR related orphan receptor C): biochemical pActivity 4.7
- PTK6 (protein tyrosine kinase 6): inhibitor; biochemical pActivity 6.31
- ROCK2 (Rho associated coiled-coil containing protein kinase 2): biochemical pActivity 6.3
- MAP2K1 (mitogen-activated protein kinase kinase 1): biochemical pActivity 6.28
- FYN (FYN proto-oncogene, Src family tyrosine kinase): biochemical pActivity 7.1
- MAP4K5 (mitogen-activated protein kinase kinase kinase kinase 5): biochemical pActivity 7.5
- AURKB (aurora kinase B): inhibitor; biochemical pActivity 7.0
- TNK2 (tyrosine kinase non receptor 2): biochemical pActivity 6.9
- BTK (Bruton tyrosine kinase): biochemical pActivity 5.4
- MAPT (microtubule associated protein tau): biochemical pActivity 7.6
- MAP2K2 (mitogen-activated protein kinase kinase 2): inhibitor; biochemical pActivity 5.71
- RET (ret proto-oncogene): inhibitor; biochemical pActivity 5.84
- LCK (LCK proto-oncogene, Src family tyrosine kinase): biochemical pActivity 7.2
- TYRO3 (TYRO3 protein tyrosine kinase): biochemical pActivity 5.8
- NTRK2 (neurotrophic receptor tyrosine kinase 2): biochemical pActivity 5.5
- EGFR (epidermal growth factor receptor): biochemical pActivity 6.66
- PDGFRA (platelet derived growth factor receptor alpha): biochemical pActivity 6.4

Compound: ZM-447439
